Structure: embryonic cardioblast
Species: Drosophila melanogaster
Database: Alliance of Genome Resources curated wild-type expression
Description: Embryonic precursor of a cardial cell, which forms part of the inner, contractile layer of the dorsal vessel. These cells become morphologically distinct during stage 14, when they stretch, flatten and develop dorsally directed processes (Campos-Ortega and Hartenstein, 1997). During dorsal closure, they are squeezed between the amnioserosa and epidermis, and the cardioblasts of either side meet at the dorsal midline once the amnioserosa separates from the epidermis (Campos-Ortega and Hartenstein, 1997). The dorsal vessel is formed when the lateral edges of the cardioblasts curve around ventrally to meet and interdigitate leaving a medial lumen (Campos-Ortega and Hartenstein, 1997). These cells do not finish differentiating into specialized subtypes until after larval hatching (Lehmacher et al., 2012).
Identifier: FBbt:00007321
Synonyms: embryonic cardiomyoblast
Parent terms: is a dorsal vessel wall cell
Child terms with annotated genes: embryonic heart cardioblast (12); embryonic aortic cardioblast (5); embryonic ostial cardioblast (4)

Genes expressed here (28):
- apt (apontic): (embryonic stage 12, in situ reporter) PMID:10072779; (embryonic stage 12, RNA in situ) PMID:10072779
- Cf2 (Chorion factor 2): (embryonic stage 14, immunohistochemistry) PMID:12204268; (embryonic stage 13, immunohistochemistry) PMID:12204268
- Delta (delta): (embryonic stage 14, immunohistochemistry) PMID:21382367; (embryonic stage 13, immunohistochemistry) PMID:21382367; 1 more
- Dg (Dystroglycan): (embryonic stage 15, immunohistochemistry) PMID:22353787; (embryonic stage 17, immunohistochemistry) PMID:22353787
- Galphao (G protein alpha subunit o): (embryonic stage 11, RNA in situ) PMID:10352022; (embryonic stage 12, RNA in situ) PMID:10352022; 1 more
- Hand (hand): (embryonic stage 14, in situ reporter) PMID:16467358; (embryonic stage 14, in situ reporter) PMID:16713197; 15 more
- LanA (Laminin A): (embryonic stage 17, immunohistochemistry) PMID:25958089; (embryonic stage 16, immunohistochemistry) PMID:25958089; 1 more
- lin-28 (lin-28): (embryonic stage 15, immunohistochemistry) PMID:30415010; (embryonic stage 16, immunohistochemistry) PMID:30415010; 5 more
- loh (lonely heart): (embryonic stage 17, RNA in situ) PMID:23874219; (embryonic stage 14, RNA in situ) PMID:23874219; 3 more
- Mef2 (Myocyte enhancer factor 2): (embryonic stage 16, immunohistochemistry) PMID:7839146; (embryonic stage 14, immunohistochemistry) PMID:11701128; 1 more
- mew (multiple edematous wings): (embryonic stage 17, immunohistochemistry) PMID:22353787; (embryonic stage 15, immunohistochemistry) PMID:22353787; 1 more
- mib2 (mind bomb 2): (embryonic stage 14, RNA in situ) PMID:18216171
- Mipp1 (Multiple inositol polyphosphate phosphatase 1): (embryonic stage 14, immunohistochemistry) PMID:26628373; (embryonic stage 16, immunohistochemistry) PMID:26628373; 4 more
- mir-92b (mir-92b stem loop): (embryonic stage 15, RNA in situ) PMID:22899845; (embryonic stage 16, RNA in situ) PMID:22899845
- mthl5 (methuselah-like 5): (embryonic stage 13, RNA in situ) PMID:22711569
- NetB (Netrin-B): (embryonic stage 16, in situ reporter) PMID:26840059
- prc (pericardin): (embryonic stage 13, immunohistochemistry) PMID:12223408; (embryonic stage 17, in situ reporter) PMID:23874219; 9 more
- rhea (rhea): (embryonic stage 15, immunohistochemistry) PMID:25958089; (embryonic stage 16, immunohistochemistry) PMID:25958089; 1 more
- robo1 (roundabout 1): (embryonic stage 15, immunohistochemistry) PMID:22353787; (embryonic stage 17, immunohistochemistry) PMID:22353787
- shakB (shaking B): (embryonic stage 16, RNA in situ) PMID:10440730
- Sur (Sulfonylurea receptor): (embryonic stage 13, in situ reporter) PMID:22119843
- Tg (Transglutaminase): (embryonic stage 16, RNA in situ) PMID:18627097
- tin (tinman): (embryonic stage 15, in situ reporter) PMID:14519845; (embryonic stage 15, in situ reporter) PMID:15282158; 7 more
- Tl (Toll): (embryonic stage 16, immunohistochemistry) PMID:15870289; (embryonic stage 15, immunohistochemistry) PMID:15870289; 5 more
- tnc (tenectin): (embryonic stage 16, RNA in situ) PMID:22876194
- trol (terribly reduced optic lobes): (embryonic stage 14, in situ reporter) PMID:23510717; (embryonic stage 16, immunohistochemistry) PMID:10824099; 2 more
- tup (tailup): (embryonic stage 15, immunohistochemistry) PMID:23797334; (embryonic stage 14, immunohistochemistry) PMID:23797334; 3 more
- Wnt4 (Wnt oncogene analog 4): (embryonic stage 17, RNA in situ) PMID:22371299; (embryonic stage 15, RNA in situ) PMID:22371299; 1 more

Further genes annotated to more specific terms (8):
Ubx, eve, svp, Ih, fend, twi, abd-A, wg
